# GOPC

Organism: Homo sapiens
Source: miEAA, miRTarBase mature

microRNAs (2):
- hsa-miR-103a-3p
- hsa-miR-130b-3p
